oxidative stress resistance: increased (tert-butyl hydroperoxide)
Saccharomyces cerevisiae S288C, Saccharomyces Genome Database phenotype annotations

Parent terms: is a oxidative stress resistance: increased

Genes whose perturbation gives this phenotype (4):
- SFP1 (zinc-coordinating transcription factor SFP1): null, classical genetics PMID:20157544
- FRM2 (type II nitroreductase): null, classical genetics, stationary phase PMID:19904831
- TIM8 (protein transporter TIM8): null, classical genetics, enhanced growth in the presence of the oxidant TBHP PMID:40001574
- MRPL25 (mitochondrial 54S ribosomal protein mL59 MRPL25): null, classical genetics PMID:20157544
